Gene set: PMC6490878-pbio.3000228.s016.xlsx-S6 Table EGF-EGFR-References EGFR
Species: Homo sapiens
Database: Enrichr library Rummagene kinases
Study: PMC6490878
Set type: gene sets mined from supplementary tables of open-access papers
Resource: https://rummagene.com/

Genes (13):
- AREG (amphiregulin)
- BTC (betacellulin)
- EGF (epidermal growth factor)
- EGFR (epidermal growth factor receptor)
- EPGN (epithelial mitogen)
- ERBB2 (erb-b2 receptor tyrosine kinase 2)
- ERBB3 (erb-b2 receptor tyrosine kinase 3)
- EREG (epiregulin)
- HBEGF (heparin binding EGF like growth factor)
- NRG2 (neuregulin 2)
- NRG3 (neuregulin 3)
- NRG4 (neuregulin 4)
- TGFA (transforming growth factor alpha)
